ovary cancer cell line
Homo sapiens, Harmonizome dataset TISSUES Text-mining Tissue Protein Expression Evidence Scores

Set type: tissue
Association: protein-tissue associations from automated text-mining of biomedical literature
Measurement: association by text-mining

Genes (1221):
ERBB2, TP53, PAGR1, AKT1, CASP3, EGFR, BAX, TWNK, BCL2L1, MMP2, F2, ONECUT3, BIRC5, TOP1, ANXA5, ABCB1, TNFSF10, DACH1, ESR1, CDH1, XIAP, PLAU, ERCC1, CCND1, PARP1,
MMP9, FOLR1, CASP9, CASP8, BRCA1, DIRAS3, ABCG2, SLC16A14, ZNF77, AKT2, STAT3, PTEN, CDKN1A, HIF1A, WFDC2, CD44, GNRH2, MUC1, IGHV3-30, EIF3A, MTOR, VEGFA, CDK4, FN1, MCRIP2,
GNRHR, FOLR2, ERBB3, CDKN2A, JUN, CCNB1, DPH1, LPAR2, ESR2, ABCC3, BCL2, THEMIS2, SULF1, PIP5KL1, TNF, ZNF695, AMBP, EPCAM, OR2AG1, MDM2, HRAS, MUC16, FILIP1L, PIP5K1A, DYRK1B,
MSLN, MLH1, CLDN3, ZNF217, CSAG3, CSAG2, CDK2, ERBB4, PIP5K1B, IGLV2-23, TGFB1, HDAC9, ATP11B, KLK10, PIP5K1C, SLC38A9, SLC31A1, GPR150, SRC, AIFM2, RBM17, TERT, CDH2, DNAJC15, ABCC1,
CHEK1, GNRH1, GADD45A, WWOX, PROM1, FANCF, PIK3CA, EPHA2, SEBOX, RNASET2, CLDN4, DIABLO, AKT3, TIMP2, OPCML, HMGA2, MADD, HSP90AA1, IP6K2, ADAM10, SKP2, OSGIN2, RPS6KB1, PGR, HBEGF,
BIRC2, DNTT, KRAS, PLG, MIR22, HOOK2, JAK2, GSTP1, PRR15L, L1CAM, DCK, LOX, QNG1, FASLG, PRTFDC1, ERICH1, HOXA4, TRGV11, PCDHB3, PRICKLE4, C3orf38, WNT5A, IGF1R, IL2, FBLN1,
CDK1, ZNF654, ALB, TYMS, BRCA2, PGBD5, RBL2, IGF1, PTGS2, SLC46A1, NRAS, AMHR2, NTM, RASSF1, FOS, DESI2, NBPF10, ATP7A, ABCC2, PTGS1, ILK, EIF2AK3, MRTO4, GLB1, IP6K3,
GSTA4, PIM3, PRSS8, COQ8B, BRMS1, CDKN1B, KLK6, CD24, BRMS1L, PDCD4, PCNA, TSPO, VGLL3, H2AX, CXCL8, ARMCX1, MAP3K20, GRN, BUB1B, BIK, CXCL12, TXNL1, CDK6, KLK14, APAF1,
ZEB1, GSTA3, PGRMC1, UNC93A, GSTA2, BECN1, GSTA1, SMARCA5, NFKBIA, HPN, TRGV7, DOCK1, MTA1, MRPL38, DNMT1, TRGV8, IL6, OCIAD1, TCEA3, MAPK3, DNMT3B, EIF5A2, ADRM1, CDC25A, GART,
AURKA, RBM3, PLAAT1, VASH2, MC1R, IL1B, DEFB129, E2F3, PPP4R3A, MSH2, ETV4, PIWIL3, GLI1, GSTCD, STC2, KLF6, TGIF2LY, MN1, TGFBI, GPC3, CTDSP2, PCDHB10, PRKDC, NACC1, SPA17,
OGFR, TCP10L2, RCC1, ABCA8, ANXA3, PIK3C2B, BIRC3, TGIF2, MAP3K11, ARHGAP32, PIM2, TIMP1, ENPP2, FGF2, ABHD4, GRAMD1B, DNMT3A, PRR15, MMP14, SPINT1, H3-7, FSHR, ATG12, PAK1, DHDH,
STMN3, RBBP8, MIR21, H3-3B, H3-3A, EDNRA, PRDX3, MET, DENND2D, MAP3K21, CASP4, CAV1, SMAD2, RARS1, NANOG, TRGV2, TGFBR2, AR, CDC25C, SLC35B3, CNTNAP3, RASAL2, PTPN13, MYC, KLK4,
CD59, SAT1, KMT2B, NOTCH1, DLX6, BCL2L11, COL18A1, EEF1A2, GAGE1, NOTCH3, MIR210, TCP10L3, HSPA4, BSG, CILK1, ERCC5, AKAP3, ARMCX2, FLT1, WT1-AS, LDOC1, CYP1A1, SFN, SLC7A5, EDN1,
BCL10, SLPI, SMUG1, UPRT, RAC3, EPHB4, DAB2, RAC1, ST6GAL1, CANT1, XPA, DDIT3, EMSY, TCEAL7, MIRLET7E, EPOR, ZDHHC2, RGCC, HNF1B, OVCA2, TOP3A, FASN, ATM, CUZD1, MFGE8,
SRPK1, PNKD, TICAM2, SLC2A14, ZNF253, PTPA, DNAJB11, PCDHA1, TNFRSF10B, AKNA, PCCA, ASPN, CDC42BPA, MAPK8, NOTCH4, LRPAP1, KRT7, GSK3B, GBGT1, MVP, GAL3ST3, KDR, SMAD4, HBA1, RAPGEF1,
THBS1, GRPR, EFNA1, PAXIP1, ZXDA, COL21A1, IGKV3-20, TUBB2A, ERCC3, KLK5, ST14, RAD51, RGS10, HBA2, RBMS1, PKN1, MEG3, CDK9, BTN3A3, SDC2, MICA, CXCL1, PTPN12, HOXA10, CGGBP1,
PSMB2, ARHGAP19, ZHX2, SLC31A2, SERPINE1, MAP4, TNFRSF10A, CFLAR, ZNF43, BCL2L2, PEG3, CARD17P, SPPL2C, GUSB, CTSD, RHAG, CDC42BPB, TWIST1, HLA-A, CDCA7, PADI4, FOXQ1, EPO, PSD3, GAPDH,
LGALS7, ACTB, STC1, CSE1L, F3, PXN, GAGE12I, SLC7A11, PTAFR, CFL1, ID1, RNASEL, PPP1R15A, MUC13, RBP1, HSP90B1, TGIF2LX, GDF15, B3GNT7, KIF11, E2F4, ABCB4, PLAT, IL1A, SERPINA4,
CRABP1, PRH2, GGNBP2, B4GALNT3, IFNA1, RUNX3, ITGA1, CXADR, FUT2, HDAC1, CCNE1, ACTG1, PAQR5, TUBB, UBQLN3, TFRC, ETS1, GPER1, PDGFD, PHB2, RARB, IGFBP2, ABCC4, DPY30, GRP,
CTSB, MNAT1, HTRA1, RAD17, PDGFRL, NME1-NME2, NAMPT, EHD1, MX1, PSMC6, MAGEA3, PTPN21, CD40, NINL, GAGE12G, TMEM259, BTN3A2, ABCB8, PPCDC, ALDH1A1, AREG, ARAF, GEMIN6, SERPINB11, COL16A1,
HHAT, SEMA3B, SERPINB5, HIPK2, KRT23, NR3C1, SMARCD1, GPR68, RPS4X, MAPK14, RRAS2, ABCC6, PGRMC2, PRH1, XPO1, MAP1LC3B, KRT72, SSTR2, ECT2, SPARC, CD247, EZR, PDZD4, NGLY1, ATOX1,
PLAGL1, GTF2H1, IL6R, FST, CENPW, CBX3, MLXIP, NFE2L2, BID, TMPRSS4, OGA, BST1, ICAM3, CREB1, TYMP, CBL, MDK, ST6GALNAC1, CD34, PIWIL2, SEMA4D, GET3, PIK3CG, PIK3C2G, ADAM7,
CD55, RBBP5, SBK1, MSL2, TSG101, ZMYND10, S100P, SFRP1, CXCR2, LTB4R2, PMS2, TXN, DYRK1A, USP36, CADM2, UBR5, CASP5, RPS13, ABCB10, TMSB15A, HAS3, BNIP3L, PIK3R4, SNAI1, MYO18B,
NDN, MSH6, ROBO1, ERCC2, NTSR1, CXCR4, ICAM1, DIXDC1, CLU, FANCD2, IRF2, HGFAC, LIN28B, CD46, AIFM1, ANKRD17, RNASEH2A, SCGB2A1, GNPTG, KLK1, DSTN, DLX5, FOXO1, KRT8, DHFR,
CMTM5, ESRRA, YBX1, PTPN1, IMPDH2, XCL2, TFAP4, FBXW7, IFIT2, POLR2E, EIF4EBP1, CASP7, ABCC5, CMC2, PAQR8, NME2, ARID3B, CROT, LSM14A, XRCC1, RAC2, E2F1, HSP90AB1, KRT4, GADD45GIP1,
KLK7, RPSA, CKAP5, GGTLC2, MMP7, C19orf33, MBTPS1, ENTPD3, MIR192, KLF12, ITGB1, ATP2C1, PTPRD, GTF2F1, PAPPA, KRT33A, CD86, TRADD, FBN3, NUDT9, DPP8, SLC6A1, E2F8, CLDN6, RAB5C,
TLN1, PIK3R2, DICER1, KLF4, CRABP2, VASH1, CCBE1, HMCN1, WDR62, GMFG, STAT1, RPS6KA2, PTK6, COL11A1, ERV3-1, STAG3, HSPD1, LTBP3, EPB41L3, LHCGR, HOXB13, CHMP1A, MAPKAP1, ESRRG, SIK3,
WEE1, KIF1C, CCT3, SLC2A9, DACH2, MCL1, OR1J2, SHROOM2, MAPK4, JAK1, ALCAM, PRMT5, SRSF1, LTBP2, BCCIP, NOP53, DENR, GPR45, CTBP2, FADD, TUSC3, CSK, ENY2, SLC7A3, ABCD4,
PLK1, ANXA1, SHH, MUC4, GSR, SOD2, ARHGDIB, TWIST2, MIR145, E2F5, SPRY1, PRB2, RARG, CDC42SE2, PLAAT3, SERTAD1, ITGA2, SKIL, TIMP3, MMUT, KLRK1, RNF123, HDAC4, NAP1L1, IDO1,
ZNF675, CIB1, DPP4, TSPAN12, RB1, LTBP1, HSD3B2, MAP2K4, COL15A1, XPC, CHRDL2, ANXA4, HELZ, NLRP4, PRB3, CBARP, SMAD3, STX8, CHST1, ROCK1P1, ANPEP, TSC22D3, POU6F1, ROCK1, EHD2,
TRPC6, ARHGAP18, CAND1, STARD13, TNFRSF21, SLC25A20, UPP1, PEA15, TGFBR1, NDC80, NPTXR, BCAN, INPP5J, PYGO2, ROBO2, TLK2, TMPRSS3, BCL9, IL32, IGFBP7, MIR222, CHMP2B, GLIPR1, POLDIP3, MIR221,
HAS2, SMAD6, CLN3, KRT18, DKK4, RNF112, DES, TMC6, C1R, DKK2, HTR1F, GCH1, ESRRB, FOSL1, CREBBP, SGK1, GREM1, GBE1, DNAJA1, PCLAF, GUCY1B1, EPHA3, POU1F1, ELF3, PLD1,
MAL, SDC1, OPA3, AIRE, DPP9, IMPDH1, PPM1A, GPR176, MX2, RAB35, PNLIP, PAEP, PRPS1L1, ETS2, GMDS, ABCF2, SMPD1, TFDP3, MACROD1, UCA1, MRTFA, APC2, IGFBP6, SDHAF2, HOXC5,
GSTK1, RGS17, RGS6, GP2, MED19, PDCD6IP, PDCL3, NCEH1, MAEL, CASP10, FMNL1, SYNE1, HGF, TRIP6, LAMTOR5, RSF1, PLXDC1, FLNC, LASP1, AEN, GADD45B, WAS, SLC25A37, CAPN7, EMP2,
MIR98, SLC10A3, PANX3, WWTR1, HES1, SARS1, JUND, FBXO17, CHIA, KIF2A, ADA2, VMP1, ENGASE, MAGEA6, ADGRE5, GBP2, SHPK, NR0B1, EXOSC8, LONP1, PCM1, HIPK3, MANEA, MESD, ZFYVE9,
TIAM1, MIRLET7D, RNF8, RPS2, RPS6, NID1, ETFA, GAGE12F, BCL2L10, BRD7, DEPTOR, BBC3, IL4R, CYP19A1, DCC, PSME1, CX3CL1, HAND1, RAB11B, FGF7, SMC1A, PPARG, CD248, LMBR1, CASP6,
KDM1A, MIB2, IGFBP5, USP1, NR1D2, ASH2L, PSMB9, SLC25A1, SETD1A, PCDH9, AGK, AGPS, S1PR3, SLC7A7, NCOA6, ANXA2, ENTPD1, PTPN9, PRKCE, ERCC6, SLC16A3, SETD7, PECR, YBX2, DKK1,
MYEF2, SERPINF2, SLC27A2, IL2RA, CTRB2, BMP2, DAAM1, PREP, PRSS58, LRP6, SH3GL1, GNB1L, EZH2, CD84, ARX, CTRB1, WDR5, TFAP2B, LAMP1, MMP1, TMPRSS15, SMARCA4, CA6, GGT6, ATG3,
GGTLC1, CD151, RAB43, PDCL2, SLC6A15, SAA1, GGT5, GGT7, FBN2, RGPD3, GABARAPL1, ENTPD8, TLR9, HDX, SLC38A4, BARX1, TNKS, MAPRE2, NR2F1, PLK3, FOXO3, EIF2B5, PLAA, AP2B1, FDX1,
AURKB, PF4, BORA, CYGB, IGFBP1, FZD8, KDM6A, SDC4, KIT, FGG, GLA, AMPD3, MKNK1, HMGA1, BCL11A, ETV3, PPP1CA, SEMA6A, DDB2, UMOD, PADI2, RHOB, PDGFRA, AMY2A, CA3,
MESP1, SLC39A8, SLC22A2, ELAVL1, SERPINC1, NCOA3, FGB, JAG2, AHCYL1, BCL2L12, HTR4, MAPK11, AZU1, GCNT2, MACC1, MTA3, CTBP1, FAU, EFNA4, ALOX12, B4GALT6, CENPF, TTR, GLG1, CRIM1,
TPRG1L, MDC1, MPG, H4C3, H4C2, H4C1, H4C6, H4C5, H4C4, H4C12, H4C11, H4C9, H4C8, H4C15, H4C14, CYP1B1, H4C13, H4C16, FZD7, IRS1, RANBP2, CSF1, CTNNBIP1, FUT1, INHA,
SMOX, CALM3, CALM2, CDKN3, C5, CALM1, ERF, PNMA1, CAPN1, SERPINB6, IGFBP3, H1-3, NR2C2, CSN1S1, VEGFC, DPP7, ALDOC, DGUOK, TSKU, PTPN3, UPK2, DPEP1, BCKDHB, RING1, SLC35A2,
EGLN3, ALDOB, THBD, MAST4, TES, MARK3, TFCP2, XRCC6, FGFR2, MANF, LPO, PLPP3, ATR, SCGB3A1, FBN1, MRAP, HBZ, P4HTM, ABL1, TNXB, CD3E, CCL25, GFAP, FGFR1, CELSR3,
WNT2B, TOP2B, SIGLEC9, RGS19, LATS1, HAND2, CYP26B1, ABO, ABCB6, ABCA3, IGF2R, PLAAT4, SGTA, NR2F2, MAZ, EMD, BUB1, SQSTM1, ERCC4, ALDOA, RAB25, C19orf48P, KCNMA1, ABHD14A, HOXA5,
PCDH11Y, PELP1, HOXB1, SLC16A4, MKI67, WNT3A, SNCG, F11R, PDPN, TFAP2C, PLK2, PCDH11X, SAA4, CD83, OPRK1, IRF1, SIGLEC7, LRBA, CYTL1, LCN2, TNC, MLPH, VCAN, RPS6KA1, IRAK4,
COMT, NCOA2, CSF1R, TNFAIP8, SLC1A5, ELMO1, CCL20, TRAF1, ABCC9, PVALB, MAP2K1, IQGAP1, GALP, PDCL, NAGA, ANGPT4, FPGS, POU5F1B, CUL5, IFNA2, ATAD2, FTL, GABARAP, CACNA1G, LGALS1,
NSG2, FGF16, SERPINB8, MAP2, ASPH, PROC, FTH1, LPA, ATP2B1, TRAF5, CTNNB1, RBP2, KLK2, RIPK1, RRM1, SMARCE1, PPM1D, DPP10, SIK1, CLEC3B, CLDN16, PDGFRB, AKR1B1, EN1, POLM,
MIR203A, RDX, HK2, HOXB5, A1BG, CA9, FXN, PLCG1, C1QBP, PAOX, HNF4A, IRF9, TYK2, CALCOCO2, ELF4, HES6, OAS1, CASD1, FYN, KRT14, CD177
